GO term: zinc ion import into synaptic vesicle
Species: Homo sapiens
Database: Gene Ontology annotations
Description: The directed movement of Zn2+ ions from the cytoplasm into the lumen of a cytoplasmic vesicle.
Identifier: GO:0099180
Synonyms: zinc import into synaptic vesicle; Zn2+ import into synaptic vesicle
Parent terms: is a zinc ion import into organelle
Aspect: biological process
Evidence codes: IEA electronic annotation

Genes annotated directly (2):
- SLC30A3 (solute carrier family 30 member 3): involved in, IEA
- TMEM163 (transmembrane protein 163): involved in, IEA
